Dasatinib
Homo sapiens, DSigDB

Evidence: ChEMBL activity

Targets (3):
- BTK (Bruton tyrosine kinase)
- SRC (SRC proto-oncogene, non-receptor tyrosine kinase)
- TEC (tec protein tyrosine kinase)
